# PBX4 (PBX homeobox 4)

Organism: Homo sapiens
Source: ChEA3 tissue library, retina
Content: genes co-expressed with the factor in samples of this tissue

Co-expressed genes (300):
PLCG1, MKS1, POLG2, STRADA, RP11-15H20.8, MTMR4, TGIF2, RP11-420K14.6, ZNF235, STX16-NPEPL1, BNIP3P17, GOLGA2P7, RBFA, IGF2BP1, IST1, OGT, TTI1, LIG3, NINL, DNMT3B, SUMO2, ZNF266, JPT1, CBX2, HIC2,
HEATR6, RPL17, RPL4, RPL26, CENPV, JADE3, LSM14B, NOL11, MPPED1, NUP85, ASXL1, ANKFY1, TTC28, RPL11, DCAF7, MED12, IPO5P1, RPL7A, ILF3, CASK, RGL4, LPAR2, THOC1, EEF1G, LRRC3,
EIF3L, METTL16, RBMX, ZNF69, LIMD2, ZNF778, DDX39B, WSCD1, CDK5RAP3, ACTR5, ZNF551, SRSF1, ZNF682, MUM1, ZNF587B, DHX40, RRP7BP, MPP3, NONO, RPS15A, ZNF227, ZNF232, CNTROB, ELP2, UBA2,
MBTD1, NAT9, AF011889.5, ADNP, ODF2, ZNF146, USP43, SMAD4, TOP3A, GOLGA2P10, H1-0, ZNF833P, ZNF558, HAUS5, ZNF137P, AMER1, CCDC188, BRI3BPP1, HDHD5, YPEL1, MAZ, UBTD2, ERCC3, RPAIN, NARF,
UBTF, WDR82, PI4KAP2, SMARCD1, GMIP, JMJD7-PLA2G4B, PI4KAP1, HMGB3, KLF13, ZNF607, ZNF133, SUGP2, KHNYN, ZNF711, SETD6, SRSF6, MBD1, MTCL2, ZNF443, VARS2, RAE1, ANKHD1-EIF4EBP3, SNRNP70, ACACA, RPL5,
MCM3AP, BNIP3P26, ZNF738, PABPN1, ACIN1, CACNG4, ZNF532, PAXBP1, RIBC2, SS18L1, E2F1, RPL23, TMEM97, DHX33, EXOC7, SMARCE1, CASC3, CENPT, PARD6G, GPR173, HIP1, ZNF473, CELF1, EIF3H, MORC2,
NCAN, MTATP6P27, HNRNPA1, CCNL2, DLL3, ZNF207, TBC1D16, OPRL1, RPL10, SPAG9, CPSF7, CDK3, TMSB15B, RCC2, STAG3L5P, CTPS2, RPL6, HDAC6, RPS3, RANBP10, MAT2A, SLC7A3, EXOSC10, PANK2, ABCD4,
NFRKB, LUC7L, TMSB15A, RALGAPA2, MAGED4, RPL32, PRMT5, MFNG, ZNF528, RPL39, TMEM121B, PBX2, MEX3A, RPL30, TRO, ZNF45, INSM1, NUP160, ZKSCAN2, EEF1A1, RNF24, OLIG2, MSL1, PIGL, RPS4X,
NUDT11, TSPAN18, NPR2, RPS3A, SHD, LRRC37A4P, ERVK3-1, FUS, RBM39, CPXM1, ZNF550, ZBTB5, MRPL45, TRA2B, CMIP, SRSF2, PPP4R1L, ZNF749, CLUHP3, WTAP, DCTN5, BRD2, ZNF397, ARRB2, ILF2,
POMT2, EWSR1, PILRB, MAGED4B, PTPRS, MAU2, RNFT1, ZNF337, NOP56, RTL5, ZBED4, NAA40, RP11-403P17.5, SETD5, VANGL2, NALF2, METTL17, SBK1, PCED1A, LDLRAD3, RP11-572P18.1, MEX3C, JPT2, ZNF559, GLOD4,
DIDO1, GGT7, NECAB2, RP11-420K14.2, LUC7L3, CASP2, MARCKSL1, CLCN5, KIAA0753, POU2F2, FTLP12, ZNF740, SMARCC1, ZMYM3, AC240274.1, LYSMD4, NSUN5P1, CD24, RAB11FIP1P1, ZNF849P, TEX14BP, FMNL2, TP53BP1, ZNF182, TOP3B,
FBN3, GFOD3P, APEX1, SRSF5, BUD13, TRA2A, CDC23, WASH5P, RPS23, ZNF320, EIF2AK1, BTF3L4, PHF6, ISYNA1, XRN2, SLC35E2B, NASP, ZNF202, PLPPR3, SMIM17, NCBP3, ZNF730, CTC-559E9.6, CYP2D6, CEP95
